pericardium
Mus musculus, Alliance of Genome Resources curated wild-type expression

Identifier: EMAPA:16133
Synonyms: pericardial mesothelium
Parent terms: is a mesothelium; part of pericardial component; part of heart and pericardium
Child terms with annotated genes: parietal pericardium (13); visceral pericardium (140); serosal pericardium (5)
Aspect: anatomical structure

Genes expressed here (129):
- 6720475J19Rik (RIKEN cDNA 6720475J19 gene): (TS23, RNA in situ) PMID:21267068
- Adamtsl5 (ADAMTS-like 5): (TS24, immunohistochemistry) PMID:23010571
- Alcam (activated leukocyte cell adhesion molecule): (TS17, immunohistochemistry) PMID:17409743
- Aldh1a1 (aldehyde dehydrogenase family 1, subfamily A1): (TS17, immunohistochemistry) PMID:1425331
- Aldh1a2 (aldehyde dehydrogenase family 1, subfamily A2): (TS20, RNA in situ) PMID:9106168; (TS14, immunohistochemistry) PMID:10570467; 3 more
- Angptl2 (angiopoietin-like 2): (TS23, RNA in situ) PMID:21267068
- Apln (apelin): (TS23, RNA in situ) PMID:21267068
- Arl13b (ADP-ribosylation factor-like 13B): (TS20, immunohistochemistry) PMID:23351706
- Atoh8 (atonal bHLH transcription factor 8): (TS20, knock-in reporter) PMID:25578518
- Atp1b1 (ATPase, Na+/K+ transporting, beta 1 polypeptide): (TS23, RNA in situ) PMID:21267068
- Bgn (biglycan): (TS27, immunohistochemistry) PMID:24272803; (TS15, RNA in situ) PMID:12799472; 2 more
- Bicc1 (BicC family RNA binding protein 1): (TS20, RNA in situ) PMID:11231089
- Casp3 (caspase 3): (TS20, immunohistochemistry) PMID:23351706
- Ccbe1 (collagen and calcium binding EGF domains 1): (TS13, RNA in situ) PMID:22252499; (TS17, RNA in situ) PMID:22252499; 1 more
- Cd2ap (CD2-associated protein): (TS19, immunohistochemistry) PMID:18177421
- Cdh1 (cadherin 1): (TS16, immunohistochemistry) PMID:21922637; (TS17, immunohistochemistry) PMID:19097191
- Cdon (cell adhesion associated, oncogene regulated): (TS17, RNA in situ) PMID:10974670; (TS23, RNA in situ) PMID:10974670
- Ceacam1 (CEA cell adhesion molecule 1): (TS26, RNA in situ) PMID:2133556; (TS27, RNA in situ) PMID:2133556; 1 more
- Cenpu (centromere protein U): (TS19, RNA in situ) PMID:15116101
- Clcn7 (chloride channel, voltage-sensitive 7): (TS23, RNA in situ) PMID:21267068
- Col15a1 (collagen, type XV, alpha 1): (TS23, RNA in situ) PMID:21267068
- Col1a1 (collagen, type I, alpha 1): (TS22, RNA in situ) PMID:8785585; (TS20, RNA in situ) PMID:8785585; 3 more
- Col1a2 (collagen, type I, alpha 2): (TS17, RNA in situ) PMID:8785585; (TS13, RNA in situ) PMID:8785585; 2 more
- Col2a1 (collagen, type II, alpha 1): (TS20, immunohistochemistry) PMID:12883905; (TS19, immunohistochemistry) PMID:12883905
- Col3a1 (collagen, type III, alpha 1): (TS20, RNA in situ) PMID:8785585; (TS17, RNA in situ) PMID:8785585
- Col6a1 (collagen, type VI, alpha 1): (TS22, RNA in situ) PMID:12466854
- Colec12 (collectin sub-family member 12): (TS23, RNA in situ) PMID:21267068
- Cracd (capping protein inhibiting regulator of actin): (TS15, RNA in situ) PMID:31234534; (TS14, RNA in situ) PMID:31234534
- Ctf1 (cardiotrophin 1): (TS23, immunohistochemistry) PMID:8625793
- Dcn (decorin): (TS21, RNA in situ) PMID:7961765; (TS24, RNA in situ) PMID:7961765; 1 more
- Dlx3 (distal-less homeobox 3): (TS23, RNA in situ) PMID:21267068
- Dpp4 (dipeptidylpeptidase 4): (TS23, RNA in situ) PMID:21267068
- Edn1 (endothelin 1): (TS17, RNA in situ) PMID:8575440; (TS21, RNA in situ) PMID:8575440
- Efnb2 (ephrin B2): (TS23, RNA in situ) PMID:21267068
- Elf4 (E74 like ETS transcription factor 4): (TS23, RNA in situ) PMID:21267068
- Emilin1 (elastin microfibril interfacer 1): (TS24, RNA in situ) PMID:12475644; (TS21, RNA in situ) PMID:12475644
- Epor (erythropoietin receptor): (TS20, immunohistochemistry) PMID:11807041; (TS20, RNA in situ) PMID:10409505
- Erg (ETS transcription factor): (TS23, RNA in situ) PMID:21267068
- Fbln2 (fibulin 2): (TS23, RNA in situ) PMID:21267068
- Fgf10 (fibroblast growth factor 10): (TS15, RNA in situ) PMID:37052590
- Fgf17 (fibroblast growth factor 17): (TS23, RNA in situ) PMID:10381577
- Fgf8 (fibroblast growth factor 8): (TS23, RNA in situ) PMID:10381577
- Fmo2 (flavin containing monooxygenase 2): (TS23, RNA in situ) PMID:21267068
- Fmod (fibromodulin): (TS23, RNA in situ) PMID:21267068
- Fn1 (fibronectin 1): (TS17, immunohistochemistry) PMID:26845241; (TS24, immunohistochemistry) PMID:8937746; 2 more
- Fras1 (Fraser extracellular matrix complex subunit 1): (TS23, RNA in situ) PMID:21267068
- Gata6 (GATA binding protein 6): (TS23, RNA in situ) PMID:21267068
- Gpm6a (glycoprotein m6a): (TS23, RNA in situ) PMID:21267068
- Grb7 (growth factor receptor bound protein 7): (TS22, immunohistochemistry) PMID:39343875
- Hand1 (heart and neural crest derivatives expressed 1): (TS15, RNA in situ) PMID:10021345
- Hand2 (heart and neural crest derivatives expressed 2): (TS15, RNA in situ) PMID:37052590
- Hes1 (hes family bHLH transcription factor 1): (TS13, RNA in situ) PMID:19609448; (TS17, RNA in situ) PMID:19609448
- Hspg2 (perlecan (heparan sulfate proteoglycan 2)): (TS17, immunohistochemistry) PMID:9337134
- Id1 (inhibitor of DNA binding 1, HLH protein): (TS15, RNA in situ) PMID:1361374
- Isl1 (ISL1 transcription factor, LIM/homeodomain): (TS15, RNA in situ) PMID:37052590
- Kit (Kit proto-oncogene receptor tyrosine kinase): (TS22, immunohistochemistry) PMID:26438843
- Kpna1 (karyopherin subunit alpha 1): (TS23, RNA in situ) PMID:21267068
- Krt19 (keratin 19): (TS23, RNA in situ) PMID:21267068
- Lum (lumican): (TS27, immunohistochemistry) PMID:24272803
- Lyz2 (lysozyme 2): (TS19, RNA in situ) PMID:10381505
- Mef2c (myocyte enhancer factor 2C): (TS15, RNA in situ) PMID:37052590
- Msx1 (msh homeobox 1): (TS15, RNA in situ) PMID:1361374; (TS18, RNA in situ) PMID:1680043
- Msx2 (msh homeobox 2): (TS15, RNA in situ) PMID:10021345; (TS17, RNA in situ) PMID:11512673
- Muc16 (mucin 16): (TS23, RNA in situ) PMID:21267068
- Nnat (neuronatin): (TS23, RNA in situ) PMID:21267068
- Nodal (nodal growth differentiation factor): (TS13, knock-in reporter) PMID:8610012
- Npas3 (neuronal PAS domain protein 3): (TS20, RNA in situ) PMID:10534623
- Nr2f1 (nuclear receptor subfamily 2, group F, member 1): (TS20, RNA in situ) PMID:7708064
- Nr2f2 (nuclear receptor subfamily 2, group F, member 2): (TS20, RNA in situ) PMID:7708064
- Ostf1 (osteoclast stimulating factor 1): (TS28, knock-in reporter) PMID:28936620
- Pax6 (paired box 6): (TS23, RNA in situ) PMID:21267068
- Pbx1 (pre B cell leukemia homeobox 1): (TS15, immunohistochemistry) PMID:18849531
- Pbx3 (pre B cell leukemia homeobox 3): (TS17, RNA in situ) PMID:16434237
- Pdgfra (platelet derived growth factor receptor, alpha polypeptide): (TS20, immunohistochemistry) PMID:9199674; (TS21, RNA in situ) PMID:1322269
- Pdgfrb (platelet derived growth factor receptor, beta polypeptide): (TS18, RNA in situ) PMID:8018985
- Pdpn (podoplanin): (TS18, immunohistochemistry) PMID:18265012
- Phlda2 (pleckstrin homology like domain, family A, member 2): (TS13, RNA in situ) PMID:12141432
- Pkdcc (protein kinase domain containing, cytoplasmic): (TS22, knock-in reporter) PMID:19465597; (TS15, knock-in reporter) PMID:19465597; 1 more
- Plscr2 (phospholipid scramblase 2): (TS23, RNA in situ) PMID:21267068
- Popdc2 (popeye domain containing 2): (TS28, knock-in reporter) PMID:18189275
- Postn (periostin, osteoblast specific factor): (TS20, RNA in situ) PMID:15907457
- Prkag2 (protein kinase, AMP-activated, gamma 2 non-catalytic subunit): (TS20, immunohistochemistry) PMID:22683324; (TS19, immunohistochemistry) PMID:22683324
- Prkag3 (protein kinase, AMP-activated, gamma 3 non-catalytic subunit): (TS20, immunohistochemistry) PMID:22683324; (TS19, immunohistochemistry) PMID:22683324
- Prkcd (protein kinase C, delta): (TS15, immunohistochemistry) PMID:23305608
- Prrx1 (paired related homeobox 1): (TS20, RNA in situ) PMID:1383943
- Prrx2 (paired related homeobox 2): (TS23, RNA in situ) PMID:21267068
- Pth1r (parathyroid hormone 1 receptor): (TS19, RNA in situ) PMID:12586782
- Rapgef5 (Rap guanine nucleotide exchange factor (GEF) 5): (TS23, RNA in situ) PMID:31163262
- Rdh10 (retinol dehydrogenase 10 (all-trans)): (TS20, RNA in situ) PMID:17849458; (TS22, RNA in situ) PMID:17849458
- Rgs5 (regulator of G-protein signaling 5): (TS23, RNA in situ) PMID:21267068
- Sebox (SEBOX homeobox): (TS23, RNA in situ) PMID:21267068
- Sfrp2 (secreted frizzled-related protein 2): (TS20, RNA in situ) PMID:9853965
- Sgpl1 (sphingosine phosphate lyase 1): (TS26, immunohistochemistry) PMID:23041657; (TS23, immunohistochemistry) PMID:23041657; 1 more
- Shh (sonic hedgehog signaling molecule): (TS23, RNA in situ) PMID:21267068
- Slc16a2 (solute carrier family 16 (monocarboxylic acid transporters), member 2): (TS23, RNA in situ) PMID:21267068
- Slc38a3 (solute carrier family 38, member 3): (TS23, RNA in situ) PMID:21267068
- Slc38a5 (solute carrier family 38, member 5): (TS23, RNA in situ) PMID:21267068
- Slc5a6 (solute carrier family 5 (sodium-dependent vitamin transporter), member 6): (TS23, RNA in situ) PMID:21267068
- Slc7a3 (solute carrier family 7 (cationic amino acid transporter, y+ system), member 3): (TS23, RNA in situ) PMID:21267068
- Slco5a1 (solute carrier organic anion transporter family, member 5A1): (TS23, RNA in situ) PMID:21267068
- Sned1 (sushi, nidogen and EGF-like domains 1): (TS25, RNA in situ) PMID:15162516; (TS22, RNA in situ) PMID:15162516
- Snrk (SNF related kinase): (TS17, RNA in situ) PMID:12234663; (TS20, RNA in situ) PMID:12234663
- Sparcl1 (SPARC-like 1): (TS28, RNA in situ) PMID:9199668
- Stab1 (stabilin 1): (TS22, RNA in situ) PMID:15907457
- Stac (src homology three (SH3) and cysteine rich domain): (TS28, RT-PCR) PMID:23818578
- Stac2 (SH3 and cysteine rich domain 2): (TS28, RT-PCR) PMID:23818578
- Sulf1 (sulfatase 1): (TS22, RNA in situ) PMID:20503373
- Tbx5 (T-box 5): (TS19, RNA in situ) PMID:19084512; (TS17, RNA in situ) PMID:14550786
- Tcf21 (transcription factor 21): (TS15, RNA in situ) PMID:9545521; (TS20, RNA in situ) PMID:9545521; 1 more
- Tgfbi (transforming growth factor, beta induced): (TS23, RNA in situ) PMID:10913330; (TS23, RNA in situ) PMID:12963107; 5 more
- Tgm2 (transglutaminase 2, C polypeptide): (TS23, RNA in situ) PMID:21267068
- Thbs2 (thrombospondin 2): (TS23, RNA in situ) PMID:8400410
- Timp2 (tissue inhibitor of metalloproteinase 2): (TS23, RNA in situ) PMID:9285822; (TS28, RNA in situ) PMID:9285822
- Tll1 (tolloid-like): (TS19, RNA in situ) PMID:10331975
- Tmsb4x (thymosin, beta 4, X chromosome): (TS19, RNA in situ) PMID:8634336
- Tnc (tenascin C): (TS15, knock-in reporter) PMID:12823230
- Tubg1 (tubulin, gamma 1): (TS20, immunohistochemistry) PMID:23351706
- Tubg2 (tubulin, gamma 2): (TS20, immunohistochemistry) PMID:23351706
- Upk1b (uroplakin 1B): (TS23, RNA in situ) PMID:21267068
- Upk3b (uroplakin 3B): (TS24, RNA in situ) PMID:25389758
- Vasn (vasorin): (TS20, knock-in reporter) PMID:22426063
- Vegfb (vascular endothelial growth factor B): (TS23, immunohistochemistry) PMID:10340753; (TS23, RNA in situ) PMID:10340753; 3 more
- Wnt10a (WNT family member 10A): (TS19, RNA in situ) PMID:18364260
- Wnt11 (WNT family member 11): (TS19, RNA in situ) PMID:18364260
- Wnt2 (WNT family member 2): (TS19, RNA in situ) PMID:18364260; (TS15, RNA in situ) PMID:2693041; 1 more
- Wnt5b (WNT family member 5B): (TS20, RNA in situ) PMID:15226823
- Wt1 (WT1 transcription factor): (TS17, immunohistochemistry) PMID:19097191; (TS18, immunohistochemistry) PMID:18265012; 2 more
- Zfp106 (zinc finger protein 106): (TS28, RT-PCR) PMID:27418600
- Zfpm2 (zinc finger protein, multitype 2): (TS15, RNA in situ) PMID:9927674

Further genes annotated to more specific terms (111):
- Ackr4 (atypical chemokine receptor 4)
- Adamts2 (ADAM metallopeptidase with thrombospondin type 1 motif 2)
- Adgre1 (adhesion G protein-coupled receptor E1)
- Adm (adrenomedullin)
- Arid3b (AT-rich interaction domain 3B)
- Bmp4 (bone morphogenetic protein 4)
- Capn6 (calpain 6)
- Cdkn1b (cyclin dependent kinase inhibitor 1B)
- Cdkn1c (cyclin dependent kinase inhibitor 1C)
- Chd4 (chromodomain helicase DNA binding protein 4)
- Col13a1 (collagen, type XIII, alpha 1)
- Col14a1 (collagen, type XIV, alpha 1)
- Col6a2 (collagen, type VI, alpha 2)
- Col6a3 (collagen, type VI, alpha 3)
- Coro1b (coronin, actin binding protein 1B)
- Crabp1 (cellular retinoic acid binding protein I)
- Crabp2 (cellular retinoic acid binding protein II)
- Ctnnb1 (catenin beta 1)
- Cxcl12 (C-X-C motif chemokine ligand 12)
- Cyp26b1 (cytochrome P450, family 26, subfamily b, polypeptide 1)
- Dchs1 (dachsous cadherin related 1)
- Dhh (desert hedgehog)
- Dhrs7 (dehydrogenase/reductase 7)
- Dmd (dystrophin, muscular dystrophy)
- Eln (elastin)
- Eng (endoglin)
- Erp44 (endoplasmic reticulum protein 44)
- Fbn1 (fibrillin 1)
- Flna (filamin, alpha)
- Flt4 (FMS-like tyrosine kinase 4)
- Fzd2 (frizzled class receptor 2)
- Gja1 (gap junction protein, alpha 1)
- Glis1 (GLIS family zinc finger 1)
- Grn (granulin)
- Gucy1a1 (guanylate cyclase 1, soluble, alpha 1)
- H19 (H19, imprinted maternally expressed transcript)
- Hba-a1 (hemoglobin alpha, adult chain 1)
- Hba-a2 (hemoglobin alpha, adult chain 2)
- Hexim1 (hexamethylene bis-acetamide inducible 1)
- Icam2 (intercellular adhesion molecule 2)
- Igf2 (insulin-like growth factor 2)
- Igfbp5 (insulin-like growth factor binding protein 5)
- Itga4 (integrin alpha 4)
- Itgb2 (integrin beta 2)
- Itgb5 (integrin beta 5)
- Jag1 (jagged 1)
- Kdr (kinase insert domain protein receptor)
- Krt18 (keratin 18)
- Lhx9 (LIM homeobox protein 9)
- Lmna (lamin A)
- Lox (lysyl oxidase)
- Lrp2 (low density lipoprotein receptor-related protein 2)
- Lyve1 (lymphatic vessel endothelial hyaluronan receptor 1)
- Mab21l2 (mab-21-like 2)
- Meis1 (Meis homeobox 1)
- Meis2 (Meis homeobox 2)
- Mest (mesoderm specific transcript)
- Mfap4 (microfibrillar-associated protein 4)
- Mir125b-1 (microRNA 125b-1)
- Mir125b-2 (microRNA 125b-2)
- Mir199a-1 (microRNA 199a-1)
- Mir199a-2 (microRNA 199a-2)
- Mir503hg (Mir503, Mir351, and Mir322 host gene)
- Mki67 (antigen identified by monoclonal antibody Ki 67)
- Mmp17 (matrix metallopeptidase 17)
- Msln (mesothelin)
- Myc (Myc proto-oncogene, bHLH transcription factor)
- Mycn (Mycn proto-oncogene, bHLH transcription factor)
- Myh10 (myosin, heavy polypeptide 10, non-muscle)
- Myh9 (myosin, heavy polypeptide 9, non-muscle)
- Nbl1 (NBL1, DAN family BMP antagonist)
- Nfatc1 (nuclear factor of activated T cells, cytoplasmic, calcineurin dependent 1)
- Nkx2-5 (NK2 homeobox 5)
- Notch1 (notch 1)
- Npr3 (natriuretic peptide receptor 3)
- Or52e19b (olfactory receptor family 52 subfamily E member 19B)
- Osr1 (odd-skipped related transcription factor 1)
- Pdlim7 (PDZ and LIM domain 7)
- Peg3 (paternally expressed 3)
- Pitpnb (phosphatidylinositol transfer protein, beta)
- Pitx2 (paired-like homeodomain transcription factor 2)
- Plvap (plasmalemma vesicle associated protein)
- Pmp22 (peripheral myelin protein 22)
- Podxl (podocalyxin-like)
- Prnp (prion protein)
- Prox1 (prospero homeobox 1)
- Prss50 (serine protease 50)
- Pygm (muscle glycogen phosphorylase)
- Rbp1 (retinol binding protein 1, cellular)
- Reln (reelin)
- Rnf20 (ring finger protein 20)
- S100a10 (S100 calcium binding protein A10 (calpactin))
- S100a11 (S100 calcium binding protein A11)
- S100a6 (S100 calcium binding protein A6 (calcyclin))
- Scrib (scribbled planar cell polarity)
- Sct (secretin)
- Serping1 (serine (or cysteine) peptidase inhibitor, clade G, member 1)
- Sfi1 (Sfi1 homolog, spindle assembly associated (yeast))
- Slit2 (slit guidance ligand 2)
- Smad1 (SMAD family member 1)
- Smad5 (SMAD family member 5)
- Smad9 (SMAD family member 9)
- Sox9 (SRY (sex determining region Y)-box 9)
- Srsf3 (serine and arginine-rich splicing factor 3)
- Tbx18 (T-box18)
- Tgfb1 (transforming growth factor, beta 1)
- Tgfb2 (transforming growth factor, beta 2)
- Tgfb3 (transforming growth factor, beta 3)
- Thbs1 (thrombospondin 1)
- Tnxb (tenascin XB)
- Trpv1 (transient receptor potential cation channel, subfamily V, member 1)
